# regulation of mitotic spindle organization

Organism: Homo sapiens
Source: miEAA, miRPathDB GO Biological process mature

microRNAs (7):
hsa-miR-92a-3p, hsa-miR-193b-3p, hsa-miR-34a-5p, hsa-miR-149-5p, hsa-miR-409-5p, hsa-miR-4278, hsa-miR-615-3p
